hsa00601 Glycosphingolipid biosynthesis lacto and neolacto series
Homo sapiens, miEAA, miRWalk Pathways mature

microRNAs (28):
- hsa-miR-1-3p
- hsa-miR-10a-5p
- hsa-miR-10b-5p
- hsa-miR-1180-3p
- hsa-miR-122-5p
- hsa-miR-124-3p
- hsa-miR-125b-5p
- hsa-miR-128-3p
- hsa-miR-132-3p
- hsa-miR-155-5p
- hsa-miR-15b-5p
- hsa-miR-16-5p
- hsa-miR-18a-5p
- hsa-miR-192-5p
- hsa-miR-199a-3p
- hsa-miR-20a-5p
- hsa-miR-21-5p
- hsa-miR-215-5p
- hsa-miR-221-3p
- hsa-miR-26b-5p
- hsa-miR-30b-5p
- hsa-miR-30c-5p
- hsa-miR-335-5p
- hsa-miR-34a-5p
- hsa-miR-484
- hsa-miR-92a-3p
- hsa-miR-96-5p
- hsa-miR-98-5p
